Organism: Arabidopsis thaliana
Source: Plant Cistrome DAP-seq (O'Malley et al. 2016)
Assay: DAP-seq on native, methylated leaf genomic DNA
Peaks: 4811
Target rule: peak summit from 1,000 bp upstream to 200 bp downstream of the gene start

Genes with a peak near their start (1847):
ASHR2, AT5G58450, SKS6, AT4G27510, FLA13, AT1G55890, ALKBH2, AT3G13275, LFY, AT4G15810, AT5G62080, AT4G00905, AT3G24506, AT4G38030, UGT85A7, AT1G20290, AT2G35075, AT2G04390, B73, SECE1, EMB1303, ISPF, AlaAT1, AT1G10980, LCV3,
NDPK2, AT1G62160, BIOF, BBX10, Cpn60alpha2, ENODL20, AT2G13660, TET13, PPa6, UCC2, AT1G62790, SQS1, AT1G77370, EMB3143, AT2G17020, AT2G17670, AT3G27180, AGL39, FLA17, AT3G28950, SNOR37-2, AT3G01705, AT1G44780, AT3G09580, A/N-InvC,
AT1G74060, AT2G30830, AT5G47690, AT5G38520, ATPC2, AT5G27990, TBL45, AT2G13440, AT1G56700, AT3G57700, RABH1c, ATVPS33, UGT85A5, AT2G17030, AT1G74780, BSK1, AT3G55795, TAP38, AT1G71490, AT3G17780, AT2G25320, AT1G20430, AT2G25800, FHY1, AT5G51380,
AT5G05240, AT2G33180, AT2G03250, AT5G07140, RS31a, AAE5, AT3G10680, AT5G52950, GCN2, AT3G02645, AT5G11230, AT2G35880, AT5G61412, AT3G09060, WRKY24, AT4G19150, AT2G24395, PIF3, AT1G52750, ADT2, AT3G04500, AT5G48240, CPD, PAP9, WDR5b,
AT2G41760, AT1G77420, DEAR2, NS1, AT2G01010, AT1G27880, AT2G45315, HSFB4, AT5G52960, DER2.1, AT1G02180, AT3G29310, ARIA, LOH1, AT1G03150, MCM5, AT3G52960, AT4G37240, AT5G67220, AT3G49490, AT2G47844, AtS40-3, TIM23-2, MBD8, AT5G38212,
RLP52, GLY1, NRPC1, SQE2, AT5G67010, AT3G19630, AT4G28025, SUS2, AT5G27370, GAPCP-2, AAE14, AT3G45310, UGT78D2, AT1G26730, AT2G23540, AT5G24000, AT1G73875, FLU, AT5G42120, AT3G18410, GAMMA CAL1, PRMT3, AT4G23540, AT1G56130, AT5G56670,
PRA1.E, AT2G16710, AT1G23750, AT3G26580, AT1G71740, AT2G44640, CRR21, TLP11, AT3G43890, AT3G58610, CRK37, AT3G62810, AT5G45490, IMD3, AT1G17350, ENO1, AT4G39550, OMR1, MAP1D, AT4G39615, AT1G79420, MORF1, ABCB21, GEK1, AT4G32272,
AOX2, AT2G47850, FKBP15-2, ABCG4, MAML-4, AT4G15820, AT1G55265, AT5G40860, AT3G58470, AT2G22530, AT1G01453, AT2G23100, SNF7.1, MYB25, AT3G21660, AT1G33100, AT1G71730, AT5G02960, RECA1, ATSMC2, AT1G06900, RABA4B, CRK24, AT5G16235, GUN4,
AT1G33330, GSTU13, AT2G40765, AT5G11980, ABCI7, AT5G04670, MTO2, MAP2A, MIR848, AT3G19430, AT1G29290, ATZW10, AT1G05960, AT5G02970, AT3G09430, AT5G62200, AT5G20740, AT3G17152, AT1G18270, EXPA13, AT5G12010, AT4G17760, AT1G78910, AT3G41762, APG10,
AT4G30100, PDLP6, EMB2730, AT3G29300, DPB2, AT4G14548, RFNR1, AT1G65820, COL5, AT1G66620, AT5G14990, AT5G47030, ENGase85B, AT5G67411, TAFII21, AT3G06440, UGT72E2, LSP1, AT5G19940, NHX5, AT5G39940, AT3G48490, AT1G80060, AT5G10910, AT1G76140,
FD1, AT1G62730, AT3G18250, AT5G42510, cPT4, SULTR3;1, AT3G02930, AT1G27990, AT3G01740, GA3OX4, AT1G28140, AT3G15055, MEE12, LUL4, AT3G06570, NIA1, AT3G44400, AT1G77530, COR27, AT4G08867, GGPS6, AT1G16270, AT3G06590, AT3G53140, AT5G17070,
TOM3, AT5G11550, AT3G44830, AT1G09995, PUB49, AT1G66820, AT2G37680, AT3G01630, RLP14, AT2G04230, AT3G05937, AT3G13277, bZIP16, AT2G18900, GulLO1, ADK, AT1G77550, PYRB, AT3G25805, AT2G21130, AT1G13820, AT1G01730, AT3G27340, AT3G24542, AT5G05720,
EDA12, DDB1A, SEN2, AT5G55508, PGL34, TMM, NMNAT, AT1G53250, AT5G09540, CIL, AT5G10890, AT1G21680, EXO84B, MKK5, PDC3, AT1G18680, AT5G09655, MEE48, AT3G55780, AT4G11870, AT2G37320, AT2G37660, HINT4, EIF3B-2, AT5G16375,
AT4G39240, SHH2, AT5G51560, AT3G42148, AT5G02710, SDR5, AT2G34530, AT1G18940, AT1G14345, PLDALPHA2, AT1G80320, AT5G24570, AT3G58140, SBPASE, AMK2, AT3G54630, AT3G48800, BZIP25, AT1G72270, PRMT10, AT1G54870, EXO70H4, SRS2, HSF1, DRB4,
AT1G32172, AT1G02370, CLPS5, AT2G44870, AT3G13160, AT5G32470, AT5G66562, LPA3, BAT1, AT5G50860, AT5G16090, FMO GS-OX5, AT3G54510, AT3G01520, GDI, MED22B, TRFL7, AT2G07687, BARD1, AT1G79260, DAU2, AT5G58480, AT2G23348, AT2G42780, PP2-B1,
AT3G21140, AT3G13580, ENODL7, PHT3;1, LACS6, AT5G64220, STN8, AT2G30000, AT2G39280, AT3G20820, AT1G11940, MGT4, SIGF, HEMC, AT5G05250, AT4G17540, AT3G51570, AT5G63080, AT4G24130, AT1G23201, ATL43, AT2G28460, RBL1, AT2G16760, BGAL16,
AT5G40645, CDKC2, TIP2, AT1G10310, AT2G36260, AT4G28230, AT2G16340, AT5G58980, TPS11, AT4G01860, OGG1, AT1G73050, ASG3, TMN7, CYSB, AT5G49138, NF-YC1, AGO3, RALFL33, AT5G64730, AT1G67470, AT5G63480, AT5G19300, AT3G12470, AT1G04778,
AT1G12630, AT3G58760, AT5G25800, AT1G31835, TH1, COS1, AT3G07440, RAP2.11, AT4G11655, FACE2, LHCB6, AT3G50790, AT3G51330, QWRF9, AT5G65620, FUS6, AT1G12150, AT1G44920, MDAR6, AT1G07070, AT1G29320, AT3G03456, AT4G01410, ERF9, AT1G65230,
KRP2, RIN1, AT5G23490, AT5G14050, AT5G55720, EMB2771, LYK5, SAMBA, BBX21, AT2G23070, ZFP8, AT3G19440, AGO1, AT3G12260, QUA1, AT4G32960, MIF3, AT4G14805, AT2G43370, AT5G01780, AT5G65615, AT3G61930, UNE18, PSAO, QQT1,
XPO1A, AT5G06750, AT5G40670, EYE, AT2G34740, STL2P, AT2G45460, AT1G04945, MAP1B, AT1G01725, HCC2, HBP5, IRX14-L, AT2G47830, AT3G17530, VAMP714, AT4G27270, AT4G17690, AT1G23220, XRCC2, AT2G43560, AT4G33370, AT4G02760, DFO, AT3G58450,
AT1G73750, AT5G01175, TERT, HDR, AT3G48120, ELF9, AT3G01720, FRI, AT5G63690, AT5G22340, AT4G14230, MIR777, AT1G06840, PRF5, AT5G42770, AT5G53010, AT1G03810, AT4G21903, AT1G80470, FRA1, PHB7, AT1G64450, AT5G63500, AT5G64090, Tic20-V,
AT1G44770, ERF10, pde191, AT2G46308, AT4G00030, AHG1, AT2G19180, AT2G15440, AT5G24690, AT5G45973, AT4G32970, AT1G51370, SAP, AT3G56870, PRS3, FtsHi1, AT2G44040, RPL27AB, TOM2B, AT5G03980, MVD1, AT3G60410, AT2G19630, RABA2b, SIR,
MYB97, AT2G35410, AT1G71870, AT5G27860, GEA6, SEF, AMT1;1, SPL2, AT3G08640, TOM22-I, AT1G30800, AT1G73550, AT2G33855, AT2G46930, Y14, FRL2, AT3G18190, PDLP7, AT5G19960, AT4G14100, TLP8, AT2G37555, HXK3, CRR6, AT3G03180,
AT2G33550, AT2G24060, AT4G25070, emb2734, AT5G48110, AT1G70380, AT3G01620, Tic20-II, FIP1, AT5G10060, AT5G04000, AT3G41979, AT3G41768, AT3G24508, AT4G02370, AT2G35040, AT4G39672, AT1G77940, MYC3, AT5G25570, WRKY26, JMJ14, AT2G43770, HIT1, AT2G37870,
AT5G19900, AT1G21770, AT3G59068, AT5G54970, HSFA1D, AT1G62181, CKB1, KEA2, PSB27, AT1G26100, AT3G26700, ABCI17, AT5G04970, AT4G33905, KT5, AT4G15030, NAGS2, AT1G80720, AT5G07950, AT5G10900, AT4G00040, AT1G14225, PIRL7, AT3G24860, AT4G09649,
CHLI1, PDIL5-1, PRP40C, CYP78A6, AKR2, AT1G15230, TIC55-II, AT1G17520, RAD54, AT5G57370, AT3G03890, AT4G04925, AT5G05510, AT2G37240, AT1G62970, AT3G27120, FZL, PIPK10, AT5G65340, AT5G58030, AT5G44220, AT4G05490, DL1D, AT4G20030, AT5G01650,
AT4G22350, AT5G17560, AT5G24460, AT1G47271, AT3G07290, AT2G44730, At17.1, RPT2b, AT3G26610, AT1G20110, AT3G61200, AT1G74929, SCO1, AT4G31010, PP2-A1, AT4G37660, SKS1, AT1G01810, NCED4, AT4G38040, AT1G02750, CM2, CAM3, UCC3, CAP1,
APPR6, NUDT16, RBL5, AT4G02820, AT4G22470, AT1G30845, AT1G13610, AT5G65120, NAC086, AT2G44940, AT1G56670, AT3G12502, TAPX, AT2G33847, AGP20, AT1G24610, EMB2788, AT1G02965, AT3G06142, AT3G60897, AT1G27530, AT4G16695, AT1G01920, HDT4, AT5G63520,
AT5G67200, AT4G14270, CAT7, AT1G47497, NF-YC7, ASPGA1, AT1G11660, AT1G09812, AT5G43960, AT4G32250, AT5G42420, NTRB, AT3G46080, AT3G60480, WUS, WRKY35, LPA1, HA2, AT1G08710, HRS1, AT2G37585, AT5G58490, AT1G19470, AT4G24380, AT5G49560,
PDF1A, AT5G66590, AT5G14680, YLS8, OPT3, AT2G15580, AT5G65560, AT1G04445, AT3G09480, PHT1;3, AT4G30250, RAD51C, mSFC1, FAS2, AT4G34290, AT1G48750, SOS5, AT3G08636, RDUF2, AT1G16260, PEX5, TEX1, AT5G65360, AT1G12160, AT2G45530,
AT3G28200, PERK14, AT4G14260, UGE2, AT3G48810, AT1G61770, SHW1, AT2G41120, IM, eIFiso4G2, PSAD-2, CPNIFS, AT3G08630, AT1G69150, ENODL18, AT1G53640, AT1G63240, AT4G25890, AT3G61010, MIR864, TIM9, EPS1, AFH14, 2-Cys Prx B, AT4G10950,
AT1G02405, SAC3B, AT1G79070, AT3G11120, AT3G03610, AT5G48590, AT2G27270, KDTA, PAO5, LOX1, AT5G08415, AT1G11930, AT3G27330, SKOR, AT4G38552, SHA, AT1G78990, AT2G16510, AT5G02870, AT4G27100, EIF2, AT5G56520, AT5G01950, MSL6, CXE18,
AT3G04525, AT1G03280, AT4G38560, WRKY27, AT3G54250, GSTU12, AT1G07310, AT5G09560, AT3G45770, AT4G01865, AT2G23390, PID2, AT4G20080, SR34b, ATRAD17, AT5G60460, AT1G54930, AT5G55040, AT2G44630, AT5G14440, TET12, TIM, AT3G58980, AT1G12855, AT1G15170,
AT1G08280, AT5G59650, AT3G52480, AT2G37362, AT4G00840, AT2G38330, ORS1, UGP1, DEG6, SDH2-2, EMB2453, AT1G27135, AT4G39930, BXL1, HIT3, AT2G39100, AT5G22150, EXO70B2, AT4G05170, PEX19-2, AT5G37930, AT2G21700, AT1G69900, AT2G47960, IMPL1,
MDAR1, AT2G48130, WEE1, AT1G12030, OLEO1, ASA2, AT3G03290, AT5G42765, UGT85A2, TRX-M4, RS2Z32, MED9, PRHA, AT5G23250, AT1G33709, CIPK7, AT1G51580, XTH24, CNX5, AT3G47020, MYB119, TEL2, APC7, ABCB20, ROPGEF12,
DABB1, AT3G55580, AT3G41761, AT3G55790, PRMT6, PGGT-I, AT5G42635, MIR172b, AT4G37380, STT3A, AT3G03130, HB26, AKRP, AT2G24410, AT5G51530, RCAR1, AT1G75000, CLUB, AT3G45740, DHS2, PRSL1, PLL3, AT1G10330, AT5G55131, ERF71,
PAP23, AT3G04490, AT5G01960, AT2G21690, CAT5, AT5G61865, IMPA-7, AT2G33255, AT3G24710, MRPL11, AT4G26990, AT1G72790, GG1, AT4G24175, AT5G06360, AT5G60840, RECQL2, AT3G53440, GRF6, AT5G05330, AT4G39986, AT5G04170, PSAD-1, MYB64, AT5G20290,
AT3G01860, AT3G59640, SHI, AT2G43550, ARR6, AT3G12880, AT2G48075, NTRA, AT1G72530, GCL2, NIR1, LHT7, AT2G32600, AT2G43235, AT1G16445, NDL1, CLPB3, AT2G04235, AT2G41905, AT3G63400, AT4G39870, AT4G22530, AT4G01400, AT5G50780, AT5G66290,
AT5G01910, AT3G58440, AT3G59630, AT1G80550, AT5G24500, Tic20-I, CSP3, GH9B1, HTR11, AT4G29310, ROL5, SK13, AT2G48080, MORF6, NTT, LHCB4.2, AT1G77480, AT1G63980, AT1G65080, AT2G45620, AT2G44255, AT5G19025, AT5G27390, IMD2, SCL28,
NHL25, PPT2, CIB22, AT3G24060, PDK, ATE2, RAB1C, AT3G27416, AT3G58480, XXT4, AT3G45490, AT5G28040, AT1G01390, AT2G07760, AT3G06160, SUC5, AT5G66564, mMDH1, AT3G54625, DRB3, AT5G27410, CLC-E, GLYI4, AT1G79870, PEX3,
AT2G31018, AT1G63850, AT5G55210, AT3G21215, ALS3, AT2G05632, AT3G58600, GAUT3, AT2G32970, AT1G79915, SAP130b, AT3G11450, AT3G23700, AT5G66558, AT5G32613, AT5G13350, AT5G40970, AT5G43245, EMB2369, RAS1, DRS1, AT5G38990, NFU2, CBSX4, AT5G38980,
AT2G32220, TRM25, OFP12, AT5G11770, AT1G71530, AT5G03460, AT1G21610, SLP1, DOR, TCL1, AT5G26830, AT3G53630, PTP1, AT3G42660, AT1G61540, AT3G24230, ILP1, NPX1, AT3G12870, CalS7, SYN1, AT4G33930, AT5G67170, AT5G62065, AT4G13720,
AT5G03660, PAG1, AT1G64107, ATERDJ3A, AT2G10450, AT3G18230, ADR1-L2, AT5G64320, TOM22-V, AT3G15200, AT1G16310, AT4G03150, AT1G24360, RPL3B, AT1G67785, AT5G19570, AT3G01850, AT1G49650, AT2G02410, AT2G23820, AT2G02061, AT1G01910, FOLT1, AT4G09580, AT5G18180,
AT4G26310, AT5G10410, DCP5-L, IMS1, AT1G70650, HB-1, CSLB01, PLA-I{beta]2, AT1G68238, AT5G60030, AT1G27590, AT4G02725, AT2G34970, CLPP6, AT4G27090, AT4G21310, TT5, AT2G35920, AT3G52130, PEX7, EDA8, AT4G34690, NUDX25, MAPKKK18, AT2G41130,
AT1G62490, EDA6, GIK, AT4G13500, PTR1, AT1G71180, AT5G51920, ATPD, CIPK18, AT5G14450, AT2G35540, SHOT1, GIF3, AT3G55600, AT1G55880, AT5G55505, AT5G48530, RAB8C, AT2G43760, PCL1, AT4G15885, HPL1, AT2G36430, AT5G17660, AT3G26720,
AT5G62650, AT1G07500, AT3G50140, AT3G51190, AT3G09570, AT2G43540, AT1G11540, RPT4A, SMT1, AT5G66120, UPL1, AT1G52415, AT2G21780, AT2G32170, AT4G28310, AT4G33355, AT5G10820, AT2G37690, ARPC3, AT3G04650, AT2G43780, FRO3, LSU1, PHB4, NAC032,
AT2G29770, AT1G14686, AT3G52470, ORP1A, AAP8, AT1G64618, MRH2, AT1G44224, RACK1B_AT, UTR1, AT4G03100, ELF7, AT1G51570, AT1G15240, AT5G17670, IAGLU, AT5G02090, LEW3, AT3G45880, AT1G02710, CIPK15, AT1G53080, AT5G01070, VIM1, AT5G59990,
AT5G06280, GSL1, AT1G44125, YUC7, AT3G25060, WRKY58, ACI1, AT3G02430, ROS3, MAP70-2, PRA1.F1, ACR11, SIP2, AT2G40760, MBD6, AT1G65020, AT2G34100, AT1G68500, UDG4, AOX1A, ICK1, AT5G20580, AT-IE, AT5G03990, CXIP1,
AT4G33500, AT1G05080, GH3.1, AT3G57220, LSU3, FTRA1, AT1G13350, AT2G36130, U6-26, AT2G44290, WOX1, WRKY7, PFN2, OTP43, GAMMA-TIP, AT1G71850, AT3G52610, MYB1, PP2-A15, AT1G30730, AT5G25070, AT3G07620, AT5G22140, AT5G15060, AT1G02330,
LSU2, LPPbeta, AT5G10830, FDM1, AT1G31840, GPP1, AT5G04710, AT4G21820, AT2G43110, AT1G77570, AT3G16300, AT3G09980, AT2G01020, sks5, AT1G32290, HXK2, AT5G41992, AT4G30097, RBR1, PEX13, WTF1, ABCB29, AT3G47890, AT2G04090, AT2G06000,
AT5G20060, P4H2, AT1G19680, AT4G08960, AT1G02410, EDA4, AT1G07820, GCH, MIR824, AT1G15825, AKN2, AT4G34360, AT3G61825, AT2G45161, BSK10, CXIP4, AT5G14720, AT3G19400, PDE337, EMB93, AT3G55070, AT1G31410, UMAMIT43-psi, PUM13, AT1G21350,
AT1G62422, AT1G01940, AT5G03100, PRP39, TMN1, AT3G11250, PETE1, PRF1, ASP1, AT5G42200, PIRL2, RSW10, RALFL24, AT5G39020, AT2G32415, AT1G26660, AT5G27889, PDS1, BRCA2(IV), AT3G44140, AT2G47530, ACD2, SMO1-2, AT4G05090, AT1G10320,
AT1G16740, AT3G09590, AT4G28020, MRB1, AT5G51540, NAC077, WIP3, FADA, NAC089, AT5G01670, AT1G02190, AT3G15930, AT5G11850, AT3G54085, AT5G52370, APR2, AT3G55230, emb1473, AT1G80555, AT5G08420, SPP, AT2G37310, AT5G05480, AT5G65445, AT4G34265,
PBD2, SULA, AT1G23280, CRY3, PHOT2, AT4G26870, NET3C, IMD1, VFB3, AT3G62620, AHG2, AT4G23330, AT1G07985, AT2G45060, AT1G31760, EMB1873, AT1G56060, AT1G30925, LSF1, AT4G34320, AT4G25386, PCK2, AT5G40500, VFB1, AT4G20760,
AT1G33250, IQD5, AT5G59770, AT1G01230, AT5G11310, CRK3, PHB3, AT5G07135, ABCG19, AT3G57570, AT4G39745, AT1G55090, AT1G55152, AT4G25090, AT1G04670, RALFL22, AT5G47090, AT5G19370, AT1G74330, ATE1, ATS, AT3G15909, AT1G47310, AT4G16748, AT2G31410,
GRIK2, AT5G61490, MIRO2, OWL1, AT5G16286, NUDX26, AT2G21960, AT5G45200, AT5G16285, AT5G19290, AT5G41940, SKIP6, AT3G56120, AT4G25900, AT5G66060, mtLPD1, AT5G40660, AT5G49945, PYL13, SNRK2.4, AT2G23940, AT1G20515, AT1G18540, AT1G04420, ABCG8,
AT2G35580, AT3G51870, NPQ4, PSBP-2, AT1G53325, PIPK11, MORF4, AT4G26860, AT3G51990, AT4G25290, AT2G01023, AT1G15970, BON2, AT1G67792, AT4G25300, AT5G02060, CFM2, TLP7, AT1G31870, SNRK2.1, AT3G42150, AT5G64640, AT5G16860, ATXR2, AT5G67020,
PSAT1, AT2G01480, NAM, PP2-B11, AT1G16650, AT5G08720, AT2G47340, AT1G63110, AT1G16350, TRM10, AT5G04610, ATSTE14B, AT1G43245, ELO3, AT1G16290, ROD1, LBD4, PnsB1, AT3G28330, SDN2, PSF1, AT1G15900, ARL1, AT3G11460, AT4G07950,
EXPA9, ABF4, AT1G14780, AT3G56200, AT3G15780, AT5G62840, AT5G56140, AT3G12590, SGR9, HRD, AT2G31920, XXT3, IPK2a, AT1G78265, AT1G02740, RIE1, AT1G70220, AT4G37280, GUN1, AT5G01881, AT2G01422, AT1G20480, AT3G09410, AT4G11790, AT1G48210,
AT2G15695, NHL3, AT3G05725, CPK16, AT1G56140, AT1G14430, CDC48C, AT5G63085, AT4G40040, AT59, AT5G63380, AT5G32440, AT1G79075, AT2G41231, AT1G77730, EMB2219, AT5G66567, AT5G14730, AT3G10526, ADNT1, AT1G05805, ABCI11, PME38, AT1G30130, HKL3,
AT3G58110, AT4G30680, GAD2, AT3G62000, AT3G13500, AT5G18540, PSBR, AT5G27400, PIP1;5, AT1G28540, AT3G03920, AT2G33845, DDB2, AT3G23940, PTAC16, AT2G48121, HHP3, AT3G17770, AT3G50270, AT3G13740, AT4G08580, AT3G52260, CKA1, AT1G25530, PRA1.B1,
CCS, AT1G14205, AT3G51180, AT1G03710, UBP7, AT4G01040, AT5G55220, AT1G48200, AT2G30560, PAD1, AT2G39630, AT4G33940, PEX11C, AT1G28680, OVA6, AT2G28600, AT4G09160, PRA1.B3, AT2G03380, AT5G38780, AT1G29250, XID, AT1G61920, AT1G27060, AT2G20920,
CAK1AT, AT1G80325, MAPKKK17, AT5G10920, AT5G60820, AT2G32630, AT2G23110, PRMT7, AT5G37050, BIO2, AT2G44860, ERF11, SUVH3, AT2G20360, AT4G02160, AT2G46290, PDX2, ABI5, LBD11, PFK5, AT3G62710, AT1G45110, AT4G38120, AT3G26130, AT1G29030,
GLDH, AT3G13845, AT5G38820, AT1G34020, AT2G21290, AT3G59300, FIP2, CYP38, AT4G02940, AT2G22600, AT1G20100, MIR447a, PAD2, AT1G35430, AT5G51770, GLCAK, FEI1, NAP12, CKA3, AT5G02220, SWI3C, BBX16, UBP17, AT1G71691, ACX2,
SYNC3, AT2G14860, PIN1, AT5G55610, HVA22K, SYP122, AT3G15520, AT3G24600, E2F3, AT5G07960, AT4G38150, AT1G62150, AT3G09550, SUT4, AT5G17262, AT1G12500, AT4G28890, E1 ALPHA, AT1G27050, AT1G42430, GLDP2, AT5G65220, VAT1, AT5G22120, AT5G18970,
AT4G27340, AT3G14120, AT1G06002, AT5G43420, AT3G44950, AT4G15890, AT1G34150, DHS1, AT5G44540, LCV1, AT1G73820, AT5G05520, DRP3B, AT2G05812, XTH13, HAI2, XT1, AT4G01328, AT3G01472, AT4G30310, NF-YB11, AT5G11840, AT1G50510, HEB1, AT5G62930,
PGP1, AT2G40050, AT1G15810, AT1G06470, Phox4, AT3G50895, AT3G21690, AT3G50050, AT1G53330, PSK6, AT3G57210, CYP89A2, AT1G11630, FVE, AGL30, AT1G56180, TIL1, MS5, AT1G15830, AT3G29375, AT5G66420, HAG1, AT3G61660, AT5G44760, SMAP2,
SCO2, AT4G18490, PSBO2, GLT1, CSR1, AT1G08210, AT3G12290, HK5, AT3G10060, CPB, AT3G47830, CHX18, TTG1, NSL1, CKX3, DHNAT2, AT5G14011, AT3G53430, AT5G13340, AT5G11780, RPE, AT2G17442, AT3G52765, FBA4, AT2G13422,
CLH1, MCM9, TAF15b, AT3G02420, AT1G51380, AT1G71370, AT3G55390, AT3G23600, AT5G61495, AT5G61180, RHL41, AT5G05370, c-NAD-MDH1, AGC1.7, AT1G04140, AT5G19050, AT4G33560, AT5G05550, AT5G54870, AT3G17720, AT1G15165, IQD27, AT1G34580, RALF23, AT3G52105,
NTRC, AT5G06755, AT1G64620, AT3G06545, AT3G10986, AT2G47870, AT3G49820, ABO5, AT2G39670, AT1G34630, DOG1, AT2G42770, AT2G32340, EXO70D1, AT2G25130, AT2G25964, AGP7, WNK8, AT3G21755, LARP6a, AT5G41980, AT5G15070, AT2G27480, NF-YC4, AT1G65950,
AT3G25580, MAC5A, CYP86A7, AT1G54120, AT3G19500, AT1G54860, AT5G65495, PDE312, AT3G09490, AT1G79540, AT2G35050, SRC2, HSA32, SCL30A, AT3G58660, ATRER1C1, ADG1, ATSUV3, PAP15, PLDP2, AT3G11150, AT1G51645, AT5G26330, AT5G65570, PCN,
AT3G01430, AT1G69070, AT5G25080, AT1G06020, AT5G54550, TLP2, SPHK1, PSAH-1, AT3G27420, U11/U12-31K, AGL93, AT2G44735, AT5G27970, LON3, CYCA3;2, PGM, STE1, AT1G11220, BGLU46, PRF3, AT1G15150, AT1G11640, AT3G52860, RABA1g, TIF3H1,
AT5G49555, PYL7, UGT78D3, AT5G20660, EDA9, AT5G10340, AGP23, AT3G49560, GEM, AT5G60548, AT4G08540, PHOS32, AT1G53780, AT1G04810, ATKDSA2, AT2G02400, AT5G04160, AT2G01021, MURE, AT3G51980, AT1G24310, AT1G24350, TRXF1, AT1G23390, AT1G29760,
AT5G51900, SD3, KAK, SUVR4, FHIT, TBL32, LBD22, AT5G55580, AT3G29305, AT1G21520, AT3G09630, AGP15, AT2G21195, AT5G27890, AT2G25760, AT1G31150, AT3G02740, SDH1-2, AT2G45520, AT5G19930, PAB7, CCR3

Regulon: ERF10 binding targets
Family: AP2EREBP
Product: ERF domain protein 10
GEO sample: GSM1925085
